Set: Laron Syndrome
Species: Homo sapiens
Database: Harmonizome dataset DisGeNET Gene-Disease Associations
Description: OMIM mapping confirmed by DO. [SN]. (Human Disease Ontology, DOID_9521)
Link: https://www.disgenet.org/browser/0/1/0/C1855548
Set type: disease
Association: gene-disease associations curated from genetic association studies
Measurement: genetic association by data aggregation from genome-wide association and other genetic association studies

Genes (18):
BCL2, CASP3, CASP9, DESI1, EGF, GH1, GHR, GHRHR, IGF1, IGFBP3, OPA1, PROP1, SLC35G1, SOAT1, STAT5A, STAT5B, TGM2, TXNIP
